Organism: Xenopus laevis
Source: Alliance of Genome Resources disease annotations
Evidence codes: IEA electronic annotation

Associated genes (4):
- ren.S (renin S homeolog): marker via orthology, IEA based on REN (Hsa)
- adm.S (adrenomedullin S homeolog): marker via orthology, IEA based on ADM (Hsa)
- adm.L (adrenomedullin L homeolog): marker via orthology, IEA based on ADM (Hsa)
- havcr1.L (hepatitis A virus cellular receptor 1 L homeolog): marker via orthology, IEA based on HAVCR1 (Hsa)

Disease: renovascular hypertension
Hypertension due to RENAL ARTERY OBSTRUCTION or compression.
Identifier: DOID:1591
Synonyms: Goldblatt Hypertension; Goldblatt Syndrome; renal vascular hypertension
Parent terms: is a renal hypertension
